Organism: Dictyostelium discoideum
Source: Gene Ontology annotations
Aspect: biological process
Evidence codes: IBA biological aspect of ancestor; IEA electronic annotation; ISS sequence or structural similarity

Genes annotated directly (7):
- asf1 (anti-silencing protein 1): acts upstream of or within, ISS
- DDB_G0271292 (NAP family protein): involved in, IEA; IBA
- DDB_G0277369 (NAP family protein): involved in, IEA; IBA
- DDB_G0278269 (NAP family protein): involved in, IEA
- H1 (calmodulin-binding protein): involved in, IEA
- nap1 (hypothetical protein): acts upstream of or within, ISS | involved in, IEA; IBA
- spt6 (SH2 domain-containing protein): acts upstream of or within, ISS

Genes annotated directly: involved in, IBA (8):
DDB_G0287815, DDB_G0283973, H4b, H4a, DDB_G0269800, DDB_G0290301, DDB_G0272460, DDB_G0268572

GO term: nucleosome assembly
The aggregation, arrangement and bonding together of a nucleosome, the beadlike structural units of eukaryotic chromatin composed of histones and DNA.
Identifier: GO:0006334
Synonyms: nucleosome modeling
Parent terms: is a nucleosome organization; is a protein-DNA complex assembly; part of chromatin organization
